Organism: Homo sapiens
Source: Enrichr library Enrichr Users Contributed Lists 2020
Set type: gene lists contributed by users
Resource: https://maayanlab.cloud/Enrichr

Genes (143):
KLHDC3 OR2C1 CBX5 INTU ALLC ITPR1 HERC2 NUP155 GHR CABS1 MYD88 P2RY12 CCDC152 MRPL2 RYBP CMYA5 NIPBL COA7 PCDH12 ZNF512B SLC22A14 PUM2 CDIP1 ZWINT MFSD8
CREBBP PEX6 PPP2R5D COLEC11 GRIA4 RHOB NIM1K ABCA13 VILL TRAP1 UBOX5 CRIP3 EXOG CR2 CIMAP1C NLRC3 GPR87 LZTS3 GLYR1 GMEB2 RPS7 ORC5 DLEC1 USP8 IL5RA
FER1L6 IFRD2 CDH3 ACTR3 ZNF174 PRPF6 CPEB4 P2RY13 PLK4 SLC25A31 MEFV GPR83 MB21D2 GNMT SUMF1 NUDT16L1 NAA60 ROGDI SRL TRAPPC12 ZBTB35 PCDH1 SNRPB MGRN1 CCDC6
BICRAL SCFD2 MSANTD4 SLC9A5 IGSF10 ACAA1 SLC35F5 TTBK1 MED12L NOL10 GPR171 PPFIA4 EIPR1 ADI1 ACVR2B USP34 DNPH1 AQP11 UBR2 CRBN ADCY9 PLCD1 NMRAL1 XPO1 CLDN12
ODF2L HEPHL1 WDR70 DNAJA3 ZMYM5 RHOU PTCRA SRF PTK7 RELN NDFIP1 HOMER1 PANX1 SEC14L5 UBN1 SUN3 SLX4 TFAP4 CNPY3 PPL ARHGEF10 CNTN4 ANK3 PRPH2 OXSR1
XYLB P2RY14 TRNT1 SCN5A SLC22A7 HSPA4L CUL9 ZNF597 DNASE1 KLC4 THBS4 ANKS3 PTPN4 FAM167B IFT38 HMOX2 ZNF318 MTX3

Gene set: sheep (Ovies areas)
